microRNA set: C11orf80
Species: Homo sapiens
Database: miEAA, miRTarBase mature

microRNAs (2):
- hsa-miR-6828-5p
- hsa-miR-7108-3p
